Organism: Rattus norvegicus
Source: miEAA, miRWalk Diseases mature

microRNAs (75):
- rno-let-7e-5p
- rno-miR-21-5p
- rno-miR-324-5p
- rno-miR-374-5p
- rno-miR-26b-5p
- rno-miR-23a-3p
- rno-miR-292-5p
- rno-miR-99a-5p
- rno-miR-328a-3p
- rno-miR-181b-5p
- rno-let-7e-3p
- rno-miR-27a-3p
- rno-miR-494-3p
- rno-let-7c-5p
- rno-let-7b-5p
- rno-miR-101a-3p
- rno-miR-139-5p
- rno-miR-23b-3p
- rno-let-7a-5p
- rno-miR-138-5p
- rno-miR-7a-5p
- rno-miR-29a-3p
- rno-miR-98-5p
- rno-miR-30e-5p
- rno-miR-130a-3p
- rno-miR-215
- rno-miR-30a-5p
- rno-miR-331-3p
- rno-miR-383-5p
- rno-miR-322-5p
- rno-let-7d-5p
- rno-miR-293-5p
- rno-miR-30a-3p
- rno-miR-214-3p
- rno-miR-134-5p
- rno-miR-29b-3p
- rno-miR-664-3p
- rno-miR-24-3p
- rno-let-7i-3p
- rno-miR-543-5p
- rno-miR-150-5p
- rno-miR-218a-5p
- rno-miR-320-3p
- rno-miR-29c-3p
- rno-miR-290
- rno-let-7f-5p
- rno-miR-497-5p
- rno-miR-34a-5p
- rno-miR-25-3p
- rno-miR-327
- rno-miR-30b-5p
- rno-miR-124-3p
- rno-let-7i-5p
- rno-miR-30c-5p
- rno-miR-338-3p
- rno-miR-129-5p
- rno-miR-9a-5p
- rno-miR-99b-5p
- rno-miR-125a-5p
- rno-miR-100-5p
- rno-let-7d-3p
- rno-miR-382-5p
- rno-miR-185-5p
- rno-miR-409a-3p
- rno-let-7b-3p
- rno-miR-204-5p
- rno-miR-101b-3p
- rno-miR-485-5p
- rno-miR-342-5p
- rno-miR-132-3p
- rno-miR-223-3p
- rno-miR-92a-3p
- rno-miR-298-5p
- rno-miR-342-3p
- rno-miR-301a-3p

microRNA set: Stroke
